Disease: cavernous hemangioma
Species: Homo sapiens
Database: Rat Genome Database disease ontology annotations
Description: A vascular anomaly that is a collection of tortuous BLOOD VESSELS and connective tissue. This tumor-like mass with the large vascular space is filled with blood and usually appears as a strawberry-like lesion in the subcutaneous areas of the face, extremities, or other regions of the body including the central nervous system.
Identifier: DOID:483
Synonyms: cavernoma; Cavernous Angioma; cavernous haemangioma; Cavernous Hemangiomas; Strawberry Hemangioma; Strawberry Hemangiomas
Parent terms: is a hemangioma; is a vascular hemostatic disease
Child terms with annotated genes: cerebral cavernous malformation (14); Supraumbilical Midabdominal Raphe and Facial Cavernous Hemangiomas (6)
Evidence codes: IAGP association of genotype and phenotype

Genes annotated directly (6):
- CCM2 (CCM2 scaffold protein): IAGP from ClinVar PMID:25741868
- PHIP (PHIP subunit of CUL4-Ring ligase complex): IAGP from ClinVar PMID:25741868
- SOS1 (SOS Ras/Rac guanine nucleotide exchange factor 1): IAGP from ClinVar PMID:17143282
- SHOC2 (SHOC2 leucine rich repeat scaffold protein): IAGP from ClinVar PMID:22670144
- KRIT1 (KRIT1 ankyrin repeat containing): IAGP from ClinVar PMID:10508515; IAGP from ClinVar PMID:25741868
- SEPTIN9 (septin 9): IAGP from ClinVar PMID:16186812

Further genes annotated to more specific terms (18):
MACF1, KDR, NOTCH3, PON1, FGB, COL4A1, MAP3K3, NOTCH1, PTEN, MECP2, FLT1, PIK3CA, RFT1, ACE, PTGIS, PDCD10, PAH, CAND2
